Organism: Homo sapiens
Source: Enrichr library COVID-19 Related Gene Sets 2021
Set type: gene sets from coronavirus studies: infection signatures, host interactors and screen hits
Resource: https://maayanlab.cloud/covid19/

Genes (409):
ABRACL, ADH5, ADK, ADM5, ADPRS, AGR2, AKR1B10, ANAPC13, ANKRD22, ANXA1, ANXA2, ANXA3, APOBEC3A, ARHGDIB, ARHGEF39, ARL14, ARL2, ARL3, ARL6IP5, ARPC5, ATP5F1A, ATP5F1C, ATP5F1E, ATP5MC3, ATP5ME,
ATP5PO, ATP6V1E1, ATP6V1E2, ATP6V1F, ATPAF2, ATRAID, AURKB, B2M, BCAS2, BCAT2, BEX3, BID, BLVRA, BLVRB, BOLA2-SMG1P6, BRK1, BRMS1, BUD23, CA2, CBY1, CCNB1, CCNB2, CD163L1, CD63, CDC6,
CDK5, CDKN2D, CDT1, CENPX, CFAP20, CFAP53, CFB, CHCHD2, CHRNA5, CHST4, CKS1B, CLDN10, CLIC1, COMMD4, COMMD5, COMMD6, COPS9, COQ9, COX5B, COX6A1, COX6B1, COX7C, COXFA4, CPVL, CRYZ,
CT83, CTSH, CUEDC2, CYB5A, CYSTM1, DBI, DCTPP1, DECR1, DERA, DHCR7, DPCD, DPM3, DUS3L, DYNLL1, ECH1, EEF1A1, EEF1E1, ELOB, ELOVL1, EMC3, EMC4, EMG1, ERG28, ERH, EXOSC10,
EXOSC4, EXOSC9, F8A1, FAM111B, FAM53A, FANCE, FAU, FBXO4, FCGRT, FDFT1, FDPS, FRS3, GAD1, GEMIN6, GHITM, GINS2, GJB1, GLMP, GMNN, GPX1, GPX2, GRPEL1, GTF2B, H1-1, H1-2,
H1-3, H1-4, H1-5, H2AC11, H2AC12, H2AC14, H2AC17, H2AC21, H2AC6, H2AC7, H2AC8, H2BC10, H2BC11, H2BC13, H2BC18, H2BC4, H2BC6, H2BC7, H2BC8, H3C10, H3C12, H3C13, H3C4, H3C7, H3C8,
H4C11, H4C12, H4C16, H4C2, H4C3, H4C4, H4C9, HAT1, HDDC2, HLA-DMA, HMOX2, HNMT, HSBP1, HSH2D, HYAL2, ID1, ID3, IDNK, IFIT1, IFIT2, IFIT5, IFT57, IL17RB, IL36R, ITM2A,
KIF20A, KIF5C, KNSTRN, KRT14, KRT20, KRT23, LAGE3, LAMTOR5, LAPTM4A, LIN52, LRPAP1, LSM3, LSM4, MAPRE2, MDH1, MDK, MED19, MGST1, MGST3, MIA, MICOS13, MIEN1, MRM3, MRPL17, MRPL18,
MRPL24, MRPL27, MRPL40, MRPL43, MRPL47, MRPL50, MRPL55, MRPL57, MRPS11, MRPS14, MRPS21, MT1E, MT1F, MT1G, MTFR2, MX1, NANS, NAPA, NDUFA12, NDUFA13, NDUFA2, NDUFA6, NDUFAB1, NDUFB1, NDUFB7,
NDUFC2-KCTD14, NDUFS2, NDUFS5, NEDD8-MDP1, NELFE, NME1, NOP10, NOP16, NOP58, NPC2, NUBP2, NUCB2, NUTF2, OAS1, OAZ1, OCIAD2, ORC6, ORMDL2, P2RX4, PAOX, PARVB, PCNA, PDZK1IP1, PET100, PFDN2,
PFDN6, PHB1, PIH1D1, PIN1, PKIB, PLAAT4, PLEKHB1, PMF1, POGLUT2, POLE3, POP5, PQBP1, PRRX1, PSAP, PSAT1, PSMA2, PSMA5, PSMA6, PSMB3, PSMB6, PSMB7, PSMC2, PSMC4, PSME2, PTTG1,
PUDP, RACK1, RAMP1, RBX1, RFC4, RGS2, RIGI, RIPOR3, RNASE1, RNF181, RNF25, RNLS, ROMO1, RPL13A, RPL18, RPL18A, RPL23, RPL23A, RPL24, RPL26L1, RPL27, RPL29, RPL30, RPL31, RPL34,
RPL35, RPL35A, RPL36, RPL38, RPL4, RPL41, RPL7, RPP25, RPS10, RPS11, RPS13, RPS14, RPS15, RPS16, RPS19, RPS21, RPS23, RPS25, RPS26, RPS28, RPS29, RPS3A, RPS5, RPS7, RPS8,
RPSA2, RSL24D1, SARNP, SAT1, SCEL, SDF2, SDHB, SELENOW, SERF2, SERPINB2, SF3B5, SFTA2, SIRT4, SLC2A6, SLC44A4, SLIRP, SLPI, SMIM22, SMIM26, SMYD2, SNRNP25, SNRPD2, SNRPG, SNX17, SNX2,
SOD1, SPINK1, SPP1, STMN1, STX8, SUCLG1, TAF9, TCHP, TCN1, TFPT, THAP7, TIMM13, TIMM23, TIMMDC1, TK1, TM4SF4, TMA7, TMBIM6, TMCO1, TMEM11, TMEM134, TMEM14A, TMEM14B, TMEM14C, TMEM208,
TMEM59, TMEM9, TMSB10, TMT1B, TPI1, TSPAN8, TSTD1, TUBA1A, TUBB4B, TXN, TXN2, UBA52, UBB, UBE2L3, UBE2N, UBE2T, UBL5, UQCC2, UQCR10, UQCR11, UQCRH, UQCRHL, UQCRQ, UROD, VAMP5,
VCF2, VMA22, VTCN1, WBP1, WDR54, YIF1A, ZCCHC17, ZNF513, ZNHIT3

Set: 498 genes down-regulated by SARS-CoV-1 in Calu-3 cells from GSE148729
Study: GSE148729
